Pathway: Platelet Aggregation (Plug Formation)
Species: Rattus norvegicus
Database: Reactome, Enrichment Map gene sets
Identifier: 10185255
Note: members projected from human orthologs

Genes (34):
Syk, Fgb, Gp1bb, Itgb3, Adra2c, Rap1b, Akt1, Csk, Rasgrp2, Rasgrp1, F2, Gp9, Ptk2, Fgg, Tln1, Sos1, Apbb1ip, Crk, Ptpn1, Adra2b, Src, Shc1, Rap1a, Rapgef4, Rapgef3,
Fga, Fn1, Bcar1, Itga2b, Grb2, Pdpk1, Adra2a, Gp1ba, Gp5
